Regulator: Smarcc2 (SWI/SNF related BAF chromatin remodeling complex subunit C2)
Species: Mus musculus
Database: RegNetwork

Targets (25):
- Actl6a (actin-like 6A)
- Actl6b (actin-like 6B)
- Aicda (activation-induced cytidine deaminase)
- Arid1a (AT-rich interaction domain 1A)
- Baz1b (bromodomain adjacent to zinc finger domain, 1B)
- Chaf1a (chromatin assembly factor 1, subunit A)
- Chd7 (chromodomain helicase DNA binding protein 7)
- Eya1 (EYA transcriptional coactivator and phosphatase 1)
- Foxp3 (forkhead box P3)
- Gli1 (GLI-Kruppel family member GLI1)
- Phf10 (PHD finger protein 10)
- Pou5f1 (POU domain, class 5, transcription factor 1)
- Runx1 (runt related transcription factor 1)
- Six1 (sine oculis-related homeobox 1)
- Smarca2 (SWI/SNF related BAF chromatin remodeling complex subunit ATPase 2)
- Smarca4 (SWI/SNF related, matrix associated, actin dependent regulator of chromatin, subfamily a, member 4)
- Smarcb1 (SWI/SNF related BAF chromatin remodeling complex subunit B1)
- Smarcc1 (SWI/SNF related BAF chromatin remodeling complex subunit C1)
- Smarcd1 (SWI/SNF related BAF chromatin remodeling complex subunit D1)
- Smarcd2 (SWI/SNF related BAF chromatin remodeling complex subunit D2)
- Smarcd3 (SWI/SNF related BAF chromatin remodeling complex subunit D3)
- Smarce1 (SWI/SNF related BAF chromatin remodeling complex subunit E1)
- Sox2 (SRY (sex determining region Y)-box 2)
- Tfcp2l1 (transcription factor CP2-like 1)
- Top2b (topoisomerase (DNA) II beta)
